Disease: Alzheimer's disease 4
Species: Rattus norvegicus
Database: Rat Genome Database disease ontology annotations
Description: An Alzheimer's disease that has material basis in a mutation in the presenilin-2 gene (PSEN2) on chromosome 1q42.
Identifier: DOID:0110040
Synonyms: AD4; Alzheimer's disease 4, early onset; Alzheimer's disease type 4; Alzheimer disease 4; Alzheimer disease, familial, 4; Alzheimer disease, familial4
Parent terms: is a autosomal dominant disease; is a Alzheimer's disease
Evidence codes: ISO sequence orthology

Genes annotated directly (2):
- Apoe (apolipoprotein E): ISO from CTD; ISO from ClinVar PMID:10213549
- Psen2 (presenilin 2): ISO from CTD; ISO from OMIM; ISO from ClinVar PMID:11723295
